GO0009636 response to toxin
Mus musculus, miEAA, miRWalk GO mature

microRNAs (34):
mmu-miR-210-3p, mmu-miR-136-5p, mmu-miR-124-3p, mmu-miR-9-5p, mmu-miR-149-5p, mmu-miR-301b-3p, mmu-miR-451a, mmu-miR-425-5p, mmu-miR-19b-3p, mmu-miR-34c-5p, mmu-miR-195a-5p, mmu-miR-503-5p, mmu-miR-26a-5p, mmu-miR-375-3p, mmu-miR-340-5p, mmu-miR-7b-5p, mmu-miR-449a-5p, mmu-miR-497a-5p, mmu-miR-15a-5p, mmu-miR-223-3p, mmu-miR-122-5p, mmu-miR-181a-5p, mmu-miR-17-5p, mmu-miR-16-5p, mmu-miR-34a-5p,
mmu-miR-324-3p, mmu-miR-758-3p, mmu-miR-30e-5p, mmu-miR-297a-5p, mmu-miR-146a-5p, mmu-let-7b-5p, mmu-miR-181a-1-3p, mmu-miR-362-5p, mmu-miR-24-3p
